Organism: Mus musculus
Source: Mouse Genome Informatics, Mammalian Phenotype annotations of single-gene genotypes

Genes whose perturbation gives this phenotype (1):
- Ccno (cyclin O): Ccno<tm1b(EUCOMM)Wtsi>/Ccno<tm1b(EUCOMM)Wtsi> PMID:25712475

Phenotype: nasal obstruction
a blockage within the nasal cavity, resulting in insufficient airflow through the nose; causes of obstruction include swelling of the mucous membrane (nasal congestion), nasal polyps, nasopharyngeal carcinoma or foreign bodies
Identifier: MP:0031101
Synonyms: blockage of nose; nasal blockage; obstruction of nose
Parent terms: is a abnormal nasal cavity morphology
